Organism: Rattus norvegicus
Source: Gene Ontology annotations
Aspect: molecular function
Evidence codes: IEA electronic annotation; ISO sequence orthology

Genes annotated directly (2):
- Tlr2 (toll-like receptor 2): enables, ISO
- Tlr6 (toll-like receptor 6): enables, IEA; ISO

GO term: diacyl lipopeptide binding
Binding to a lipopeptide containing a nonprotein moiety consisting of two acyl groups.
Identifier: GO:0042498
Synonyms: diacylated lipopeptide binding
Parent terms: is a lipopeptide binding
